Transcription factor: ETV3 (ETS variant transcription factor 3)
Species: Homo sapiens
Database: ChEA3 tissue library, pancreas
Content: genes co-expressed with the factor in samples of this tissue

Co-expressed genes (300):
RANBP9, ZNF317, SLAIN2, ZBTB1, MTMR10, PAN3, RYBP, VCPIP1, GCOM1, USP7, SWT1, EXOC6B, AP4E1, ZBTB34, ADNP, ASB7, TLR1, FMR1, AGTPBP1, GPATCH11, RAB12, FBXL17, LY75-CD302, CNOT6L, ABI1,
ZNF254, SMARCA5, EIF4E3, LYSMD3, EPM2A, RB1, PPP3R1, PDIK1L, KLF12, NCOA3, BROX, HMG20A, GNA13, KBTBD8, RAB8B, RAPGEF2, SLC4A1, RBBP5, MPZL3, FBXW2, OSBPL11, ETS1, ZBTB33, AQR, FCHSD2,
TRAPPC10, ADGRL4, SPTY2D1, SENP2, DDX6, KMT5B, HECA, LRRC37A15P, DR1, LRP12, ZNF420, GAB2, ZCCHC2, PPP1R3D, NFATC3, ZNF770, PALS1, RP11-438J1.1, ZNF652, SCYL2, THRB, ZFP3, MALT1, EDA, NKX3-1,
PALM2AKAP2, ARIH1, ZNF257, SNRK, MKLN1, EEIG2, SPATA6, ZSCAN29, ZFAND4, CSNK1G3, HS3ST3B1, YOD1, ARHGEF12, TOX4, YWHAZP3, BICRAL, CNKSR2, ZNF112, CGGBP1, SERAC1, CCSER2, NMD3P1, LINC03052, TRIM60P9Y, MSL2,
USP12, RPL18AP17, AC009121.1, IGHD3OR15-3A, IGHD3OR15-3B, TRAPPC2P7, EPC2, MTNAP1, TADA1, USP9YP35, CYRIA, LL22NC03-24A12.8, CDC42SE2, FBXL3, ELOCP35, KRTAP19-4, MEF2A, RP11-76H14.5, ELOCP9, BACH1, AC027124.3, RP11-147B8.3, RP11-483E23.5, RP11-536C10.22, USP9YP16,
USP9YP23, ZYXP1, ZNF93, MTND4LP25, RP11-475F14.1, USP9YP12, UTS2, AB019438.66, RP11-144A16.5, RPS29P28, NDUFB4P7, RP11-110F24.1, MTND3P24, AE000660.21, IGHVII-62-1, HIPK1, KBTBD11, RP11-463J7.1, RP11-356K22.1, AC005794.1, RP11-38O14.6, CYP3A54P, RP11-148O7.2, RP11-296L20.1, RP11-790L1.3,
RP5-964H19.4, AC097463.2, SDE2, ELOCP4, RP1-91N13.1, RP11-24P24.1, IGKV2-14, OR5J7P, IL18R1, AP000244.11, ABC12-47043100G14.2, AC004866.1, AC005042.1, AC006499.9, AC007322.5, AC008622.1, AC008641.1, AC010518.2, AC010518.3, AC011380.1, AC012363.1, AC016734.1, AC018902.1, AC022210.1, AC026449.1,
AC055866.1, AC063956.1, AC063956.2, AC069499.1, AC073130.2, AC087499.8, AC087651.1, AC091304.1, AC104581.1, AC105009.1, AC126407.1, AC127391.3, AF196972.10, AL049872.1, AL133475.1, AL138751.1, AL158839.1, AL162426.1, AL356135.1, AP001888.1, CH17-184J24.2, CH17-184J24.3, CH17-184J24.4, CH17-184J24.5, CH17-220P3.1,
CH17-220P3.2, CH17-220P3.3, CR759815.1, CR847794.1, CT476828.1, CT476828.10, CT476828.12, CT476828.13, CT476828.14, CT476828.15, CT476828.16, CT476828.17, CT476828.18, CT476828.19, CT476828.2, CT476828.23, CT476828.24, CT476828.25, CT476828.3, CT476828.4, CT476828.6, CT476828.7, CT476828.8, CT476828.9, CTD-2031P19.4,
CTD-3216D2.4, DUX4L1, DUX4L2, DUX4L3, DUX4L5, DUX4L6, DUX4L7, FABP5P13, GPM6BP1, GPM6BP2, GS1-309P15.3, GU182339.12, GU182339.6, GU182343.7, GU182347.12, GU182352.6, GU182353.5, GU182354.3, GU182354.5, GU182355.5, GU182358.3, HSFY7P, HSFY8P, IGHD1-1, IGHD1-14,
IGHD1-20, IGHD1-26, IGHD1-7, IGHD1OR15-1A, IGHD1OR15-1B, IGHD2-15, IGHD2-2, IGHD2-21, IGHD2-8, IGHD2OR15-2A, IGHD2OR15-2B, IGHD3-16, IGHD3-22, IGHD4-11, IGHD4-17, IGHD4-23, IGHD4-4, IGHD4OR15-4A, IGHD4OR15-4B, IGHD5-12, IGHD5-18, IGHD5-24, IGHD5-5, IGHD5OR15-5A, IGHD5OR15-5B,
IGHD6-13, IGHD6-19, IGHD6-25, IGHD6-6, IGHD7-27, IGHV1OR16-2, IGHVII-40-1, IGHVII-46-1, IGHVII-67-1, IGHVIII-22-2, IGHVIII-5-1, IGKV2-36, IGLJ4, MICG, MTND1P1, NMTRS-TGA3-1, RP1-197O17.3, RP1-37N7.7, RP1-66C13.2, RP11-1437A8.2, RP11-145M9.2, RP11-147B8.2, RP11-157B13.10, RP11-23E10.5, RP11-324E6.8
